Organism: Homo sapiens
Source: Harmonizome dataset GO Molecular Function Annotations
Set type: molecular function
Association: gene-molecular function associations from curated gene annotations
Measurement: association by literature curation

Genes (15):
POLR2J, ZXDC, DDIT3, ROBO1, KRAS, NRL, STK11, LRRFIP2, CRX, AATF, DAPK3, ERC1, ATF4, MRTFA, PAWR

Gene list: lrr domain binding
Interacting selectively and non-covalently with a LRR domain (leucine rich repeats) of a protein. (Gene Ontology, GO_0030275)
Link: http://amigo.geneontology.org/amigo/term/GO:0030275
